# leukotriene signaling pathway

Organism: Gallus gallus
Source: Gene Ontology annotations
Aspect: biological process
Evidence codes: IEA electronic annotation

A G protein-coupled receptor signaling pathway initiated by leukotriene binding to its receptor on the surface of a target cell, and ending with the regulation of a downstream cellular process.

Genes annotated directly: involved in, IEA (5):
A0A8V0XCU2, CYSLTR1, CYSLTR2, LOC415616, RGS1

Identifier: GO:0061737
Parent terms: is a G protein-coupled receptor signaling pathway
